Chromosome Breakage
Homo sapiens, Harmonizome dataset DisGeNET Gene-Phenotype Associations

Regulated cleavage of the developing macronuclear genome at a limited number of chromosome breakage sites (CBS). The macronuclear destined segment (MDS) sequence adjacent to the CBS (or separated from it by a BES) receives a macronuclear telomere following chromosome breakage. (Gene Ontology, GO_0031052)

Link: https://www.disgenet.org/browser/0/1/0/C0376628
Set type: phenotype
Association: gene-phenotype associations curated from genetic association studies
Measurement: genetic association by data aggregation from genome-wide association and other genetic association studies

Genes (16):
BLM MYC DFFB CAT SUV39H1 ERCC4 FANCL GSTM1 H2AX EHMT2 CD40LG NFE2L2 EZH2 BRCA1 DDX11 IL4
